Relations of Homo sapiens CERS6-AS1 in curated interaction databases, through Pathway Commons

CERS6-AS1 interacts with TRIM25 (BioGRID) [PMID 29117863].